MP_ABNORMAL_PITUITARY_SECRETION
Mus musculus, MSigDB 2026.2.Mm, Mammalian Phenotype Ontology

anomaly in the production and/or release of biologically active substances from pituitary tissue

Exact source: MP:0001746

Members (14):
Prl Rasgrf1 Slc6a3 Gk Gal Apoe Npffr1 Egr1 Otx1 Sytl4 Arnt2 Prop1 Gsx1 Kalrn
